TMX1 (Homo sapiens): relations recorded in MSigDB transcription factor motif sets

TMX1 has its expression controlled by ELK1; GABPA; GABPB2.